Galactose epimerase deficiency
Homo sapiens, Enrichr library Rare Diseases AutoRIF ARCHS4 Predictions

Set type: genes associated with a disease
Resource: https://amp.pharm.mssm.edu/geneshot/

Genes (200):
SERPINA11, C2, ITIH2, FCGRT, FURIN, P4HB, AGXT, MINK1, NAGLU, SERPIND1, NOMO1, SDF4, ITIH4, CFI, FGL1, MBL2, UGT2B4, APOC3, C3, AFM, ANG, ACP2, KHNYN, APOC4-APOC2, KNG1,
ADIPOR2, SLC38A3, SEC16B, CERS2, PC, HGFAC, MGAT4B, ABCC2, CTSD, STEAP3, SERPINA1, CYP2C8, ACSM5, NUCB1, VTN, F9, OTC, MAPKAPK2, UPF1, C5, GJB1, ASGR2, HSD17B6, HPR, APOH,
CYP2C9, CFB, ATRN, CHMP4B, F7, TGOLN2, MST1P2, FGB, HPN, PRODH2, UGT1A4, RP4-608O15.3, RRBP1, SLC4A2, G6PC1, LRP5, ASL, C8B, OSGIN1, CYP4F2, HAO2, HP, ITIH1, SLCO2B1, ALDH4A1,
AGT, TMEM63B, SLC2A2, MST1, ACOX2, MOGS, ABCG8, MGAT1, SERPINF2, PLEKHM2, APH1A, SAA4, C4BPA, ORM1, RAB35, CYP2E1, TJP2, TF, NOMO2, BAAT, UGT2B10, ABCD1, CYP27A1, PCYT2, RP11-903H12.5,
SERPINA7, ADH1A, F5, ZDHHC5, APOA2, ORM2, SLCO1B1, SPSB1, SERPINA5, CLUH, SERPINA4, ACADVL, APOM, TMBIM1, POR, ACAA1, ARG1, MTND4P20, CLPTM1, SQSTM1, AHSG, FGA, CFHR2, AKR1C4, C4A,
PCK2, SERPINC1, GLUD1, HAO1, SEMA4G, UGT2B7, ALB, ANGPTL3, SLC22A1, IL13RA1, F11, HGD, APOC2, C8A, TOM1, CYP4A11, A2M, APOC1, GAA, OAF, ENTPD5, ITIH3, ABCB4, ARHGEF11, CPB2,
AMBP, SURF4, SLC22A7, LAMP1, FGG, ADH1C, SLC39A7, GRINA, F13B, HNF4A, CTSZ, FTCD, OGFR, NR1H4, TNIP1, TM9SF4, PAH, CYP2D6, SLC39A14, CFHR5, TAOK2, F2, ISY1-RAB43, DPYS, MAT1A,
KIAA2013, RAB5C, SEC61A1, ARHGEF10L, EPHX1, HPX, GLYCTK, SMLR1, HPD, TDO2, C2orf72, ASGR1, FMO5, SEPHS2, APOA5, INF2, PLG, ADH6, SELENOP, GRN, FABP1, INHBC, NR1I2, PROC, NOP9
